COG complex
Homo sapiens, Harmonizome dataset CORUM Protein Complexes

A complex of proteins that, in vitro, stimulates intra-Golgi transport; a 13S complex, about 800 kDa in size and consists of at least five polypeptides. In yeast, this complex is called the Sec34/35 complex and is composed of eight subunits (Sec34p, Sec35p, Dor1p, Cod1p, Cod2p, Cod3p, Cod4p, and Cod5p). (Gene Ontology, GO_0017119)

Link: http://mips.helmholtz-muenchen.de/genre/proj/corum/complexdetails.html?id=3522
Set type: protein complex
Association: protein-protein complex associations from curated complexes
Measurement: association by literature curation

Genes (8):
COG3, COG6, COG8, COG7, COG4, COG2, COG1, COG5
